# GOMF_CORE_PROMOTER_SEQUENCE_SPECIFIC_DNA_BINDING

Organism: Mus musculus
Source: MSigDB 2026.2.Mm, GO molecular function

core promoter sequence-specific DNA binding

Members (48):
Ago1 Ago2 Ar Cebpb Drap1 Egr1 Ezh2 Fos Foxp1 Gbx2 Gtf2a1 Gtf2a1l Gtf2b H2az1 Hdac1 Hmga1 Isl1 Kcnip3 Klf10 Mmp12 Myc Nkx2-1 Npm1 Nr3c1 Pax6
Polr2a Pou2f1 Pparg Rela Rest Rfx7 Rrn3 Ruvbl2 Smarca4 Smarcb1 Snapc3 Stat1 Taf1 Taf1b Taf1c Tbp Tbpl1 Thap11 Trp53 Ubtf Ubtfl1 Zbtb17 Zfp143

Exact source: GO:0001046
